Organism: Homo sapiens
Source: Harmonizome dataset GeneRIF Biological Term Annotations
Set type: biological term
Association: gene-biological term associations from literature-supported statements describing functions of genes
Measurement: association by literature curation

Genes (20):
APOD APOE BAX BID CEBPE DDIT3 GPX1 GPX4 GSR HMOX1 HSPA5 ICAM1 JAK2 MCL1 PON1 PRDX2 PTGS1 PTGS2 STAT1 STAT3

Gene list: hydroperoxide
